Organism: Canis lupus familiaris
Source: Gene Ontology annotations
Aspect: biological process
Evidence codes: IBA biological aspect of ancestor; IEA electronic annotation

Genes annotated directly (3):
- ACADL (acyl-CoA dehydrogenase long chain): involved in, IBA; IEA
- CRAT (carnitine O-acetyltransferase): involved in, IBA; IEA
- ACADM (acyl-CoA dehydrogenase medium chain): involved in, IEA

GO term: carnitine metabolic process, CoA-linked
The chemical reactions and pathways involving carnitine, where metabolism is linked to CoA.
Identifier: GO:0019254
Synonyms: carnitine metabolism, CoA-linked
Parent terms: is a carnitine metabolic process
